proteinuria
Caenorhabditis elegans, Alliance of Genome Resources disease annotations

A kidney disease that is characterized by the presence of excess proteins in the urine.

Identifier: DOID:576
Synonyms: proteinurias
Parent terms: is a kidney disease; is a Urination Disorders; is a Urological Manifestations
Child terms with annotated genes: Donnai-Barrow syndrome (1); nephrosis (130); hemoglobinuria (2)
Evidence codes: IEA electronic annotation

Associated genes (69):
- acn-1 (Inactive angiotensin-converting enzyme-related protein): marker via orthology, IEA based on ACE (Hsa) | implicated via orthology, IEA based on Ace (Rno); IEA based on ACE (Hsa)
- add-1 (Adducin-related protein 1;Class II aldolase/adducin N-terminal domain-containing protein): implicated via orthology, IEA based on Add3 (Rno)
- add-2 (Adducin-related protein 2;Class II aldolase/adducin N-terminal domain-containing protein): implicated via orthology, IEA based on Add3 (Rno)
- C01G5.5 (NADP-dependent oxidoreductase domain-containing protein): implicated via orthology, IEA based on AKR1B1 (Hsa)
- C07D8.6 (NADP-dependent oxidoreductase domain-containing protein): implicated via orthology, IEA based on AKR1B1 (Hsa)
- C53D5.5 (Gamma-glutamyltranspeptidase 1): marker via orthology, IEA based on GGT1 (Hsa)
- C54G4.4 (Sushi, von Willebrand factor type A, EGF and pentraxin domain-containing protein 1): implicated via orthology, IEA based on Cd55 (Rno)
- C56G3.2 (NADP-dependent oxidoreductase domain-containing protein): implicated via orthology, IEA based on AKR1B1 (Hsa)
- cpi-1 (Cystatin cpi-1): marker via orthology, IEA based on CST3 (Hsa)
- cpi-2 (Cystatin cpi-2): marker via orthology, IEA based on CST3 (Hsa)
- cpl-1 (Cathepsin L-like): implicated via orthology, IEA based on Ctsl (Rno)
- cpr-1 (Gut-specific cysteine proteinase): implicated via orthology, IEA based on Ctsb (Rno)
- cpr-2 (Peptidase C1A papain C-terminal domain-containing protein): implicated via orthology, IEA based on Ctsb (Rno)
- cpr-3 (Cathepsin B-like cysteine proteinase 3): implicated via orthology, IEA based on Ctsb (Rno)
- cpr-4 (Cathepsin B-like cysteine proteinase 4): implicated via orthology, IEA based on Ctsb (Rno)
- cpr-5 (Cathepsin B-like cysteine proteinase 5): implicated via orthology, IEA based on Ctsb (Rno)
- cpr-6 (Cathepsin B-like cysteine proteinase 6): implicated via orthology, IEA based on Ctsb (Rno)
- cpr-8 (Peptidase C1A papain C-terminal domain-containing protein): implicated via orthology, IEA based on Ctsb (Rno)
- cpr-9 (Peptidase C1A papain C-terminal domain-containing protein): implicated via orthology, IEA based on Ctsb (Rno)
- cubn-1 (Cubilin homolog): implicated via orthology, IEA based on CUBN (Hsa)
- dop-1 (Dopamine receptor 1): implicated via orthology, IEA based on DRD1 (Hsa)
- emb-9 (Collagen alpha-1(IV) chain): implicated via orthology, IEA based on Col4a5 (Rno)
- exc-15 (NADP-dependent oxidoreductase domain-containing protein): implicated via orthology, IEA based on AKR1B1 (Hsa)
- F32H5.1 (Peptidase C1A papain C-terminal domain-containing protein): implicated via orthology, IEA based on Ctsb (Rno)
- F53F1.2 (NADP-dependent oxidoreductase domain-containing protein): implicated via orthology, IEA based on AKR1B1 (Hsa)
- frm-2 (Moesin/ezrin/radixin homolog 1): implicated via orthology, IEA based on epb41l5 (Dre)
- glo-1 (Ras-related protein Rab): implicated via orthology, IEA based on Rab38 (Rno)
- gly-2 (Alpha-1,6-mannosylglycoprotein 6-beta-N-acetylglucosaminyltransferase): implicated via orthology, IEA based on Mgat5 (Rno)
- H14N18.4 (Gamma-glutamyltranspeptidase 1): marker via orthology, IEA based on GGT1 (Hsa)
- hif-1 (Hypoxia-inducible factor 1;PAS domain-containing protein): marker via orthology, IEA based on Hif1a (Rno)
- K03B8.6 (uncharacterized protein): marker via orthology, IEA based on MMP9 (Hsa)
- K08B4.7 (Cystatin): marker via orthology, IEA based on CST3 (Hsa)
- lam-1 (Laminin subunit beta-1): implicated via orthology, IEA based on Lamb2 (Rno)
- lrp-1 (Low-density lipoprotein receptor-related protein): implicated via orthology, IEA based on Lrp2 (Rno)
- mec-6 (Mechanosensory abnormality protein 6): marker via orthology, IEA based on PON1 (Hsa)
- mks-3 (Meckelin): implicated via orthology, IEA based on Tmem67 (Rno)
- mlt-2 (ANK_REP_REGION domain-containing protein): implicated via orthology, IEA based on Anks6 (Rno)
- mthf-1 (putative methylenetetrahydrofolate reductase (NADPH)): implicated via orthology, IEA based on MTHFR (Hsa)
- nhr-6 (Nuclear hormone receptor family member nhr-6): implicated via orthology, IEA based on Nr4a1 (Rno)
- nhx-1 (Sodium/hydrogen exchanger): implicated via orthology, IEA based on Slc9a1 (Rno)
- nmy-1 (Myosin-11): implicated via orthology, IEA based on MYH9 (Hsa)
- nmy-2 (Myosin-11): implicated via orthology, IEA based on MYH9 (Hsa)
- paf-1 (1-alkyl-2-acetylglycerophosphocholine esterase): implicated via orthology, IEA based on PLA2G7 (Hsa)
- paf-2 (Platelet-activating factor acetylhydrolase homolog 2): implicated via orthology, IEA based on PLA2G7 (Hsa)
- pbo-4 (Na(+)/H(+) exchanger protein 7): implicated via orthology, IEA based on Slc9a1 (Rno)
- poml-2 (Arylesterase): marker via orthology, IEA based on PON1 (Hsa)
- poml-3 (SMP-30/Gluconolactonase/LRE-like region domain-containing protein): marker via orthology, IEA based on PON1 (Hsa)
- poml-4 (Arylesterase): marker via orthology, IEA based on PON1 (Hsa)
- sdn-1 (Syndecan;putative syndecan): marker via orthology, IEA based on Sdc1 (Rno)
- shc-1 (SHC-transforming protein homolog 1): implicated via orthology, IEA based on Shc1 (Rno)
- snr-3 (Sm domain-containing protein;putative small nuclear ribonucleoprotein Sm D1): implicated via orthology, IEA based on SNRPD1 (Hsa), Snrpd1 (Rno)
- srp-2 (Serpin domain-containing protein): marker via orthology, IEA based on SERPINE1 (Hsa)
- srp-6 (Serpin domain-containing protein): marker via orthology, IEA based on Serpina1 (Rno)
- srp-7 (Serpin domain-containing protein): marker via orthology, IEA based on Serpina1 (Rno)
- srp-8 (Serpin domain-containing protein): marker via orthology, IEA based on SERPINE1 (Hsa), Serpina1 (Rno)
- sto-1 (Band 7 domain-containing protein;Stomatin-1): implicated via orthology, IEA based on Nphs2 (Rno)
- sto-3 (Stomatin-3): implicated via orthology, IEA based on Nphs2 (Rno)
- sto-5 (Band 7 domain-containing protein): implicated via orthology, IEA based on Nphs2 (Rno)
- syg-2 (Nephrin;Synaptogenesis protein syg-2): implicated via orthology, IEA based on nphs1 (Dre)
- T03D8.6 (Gamma-glutamyltransferase;Gamma-glutamyltranspeptidase 1): marker via orthology, IEA based on GGT1 (Hsa)
- trp-1 (Transient receptor ion channel domain-containing protein;Transient-receptor-potential-like protein): marker via orthology, IEA based on Trpc3 (Rno)
- W07B8.4 (Peptidase C1A papain C-terminal domain-containing protein): implicated via orthology, IEA based on Ctsb (Rno)
- Y39G8B.1 (NADP-dependent oxidoreductase domain-containing protein): implicated via orthology, IEA based on AKR1B1 (Hsa)
- Y39G8B.2 (NADP-dependent oxidoreductase domain-containing protein): implicated via orthology, IEA based on AKR1B1 (Hsa)
- Y71H2AM.1 (N(6)-L-threonylcarbamoyladenine synthase): implicated via orthology, IEA based on KAE1 (Sce)
- Y7A9A.1 (Gamma-glutamyltranspeptidase 1): marker via orthology, IEA based on GGT1 (Hsa)
- zag-1 (Zinc finger E-box-binding homeobox protein zag-1): marker via orthology, IEA based on Zeb2 (Rno)
- ZC443.1 (NADP-dependent oxidoreductase domain-containing protein): implicated via orthology, IEA based on AKR1B1 (Hsa)
- zmp-5 (Peptidase metallopeptidase domain-containing protein): implicated via orthology, IEA based on Mmp2 (Rno)

Further genes annotated to more specific terms (115):
acl-6, acsd-1, arx-2, asic-1, asic-2, asp-15, asp-17, asp-4, asp-7, bas-1, basl-1, C27C7.5, cdap-2, cdh-4, clc-5, coq-2, coq-6, coq-8, ctl-1, ctl-2, ctl-3, ctns-1, cyp-44A1, daam-1, deg-1,
del-1, del-4, dgk-2, dyc-1, elt-1, ensh-1, epi-1, F02D8.4, F15E6.6, F46A8.4, F46A8.5, F46A8.8, F49F1.10, F49F1.18, F49F1.9, F52C12.6, F53E2.2, F59A2.5, gad-3, gldi-2, gpx-1, gpx-2, gpx-3, gpx-4, gpx-5,
gpx-6, gpx-7, gsnl-1, ifa-1, ifa-3, irk-3, itsn-1, kat-1, magi-1, mboa-1, mboa-2, mec-10, mec-2, mec-4, mlt-11, nep-1, nep-10, nep-11, nep-23, nex-2, npp-13, npp-15, npp-2, npp-3, npp-5,
npp-6, pak-1, pcaf-1, piga-1, pigt-1, plc-1, rhi-1, rme-6, sbp-1, scav-1, scav-3, scav-4, scav-5, scav-6, sma-2, smrc-1, sod-2, sod-3, spl-1, spl-2, spl-3, sta-1, sto-2, strl-1, syg-1,
T02G5.7, T06A4.1, T18D3.9, tag-290, tbc-9, tdc-1, tns-1, unc-105, unc-8, vab-19, W03F8.4, wdr-4, xdh-1, Y48C3A.18, Y55F3BR.2
